microRNA set: Hand
Species: Mus musculus
Database: miEAA, miRWalk Organs mature

microRNAs (6):
mmu-miR-100-3p, mmu-miR-100-5p, mmu-miR-137-3p, mmu-miR-137-5p, mmu-miR-195a-5p, mmu-miR-696
